Organism: Homo sapiens
Source: ENCORI (starBase), predicted sites supported by Argonaute CLIP-seq

Targets (679):
ABCC5, ABL1, AC000093.1, AC020907.6, AC021087.5, AC046185.1, AC068831.6, AC092143.1, ACD, ACIN1, ACTA2, ADAM11, ADAMTS19, ADD1, ADD3, ADGRL4, ADPRHL1, AGFG2, AGO1, AGPAT3, AHRR, AIF1L, AK4, AKAP9, AL136295.5,
AL358472.7, AL365205.1, ALG2, ALG9, AMMECR1L, ANGPT2, ANK2, ANKRD52, AP2M1, AP3B1, APLP2, ARF3, ARID3B, ARL4C, ARL8A, ARMC6, ARSJ, ASB6, ASF1B, ATF2, ATG13, ATL3, ATP2B1, ATP6V0A1, ATP8B2,
ATXN1L, ATXN2L, ATXN7, ATXN7L3, B4GALT5, B4GALT6, BAG4, BAZ1B, BCKDK, BCL2L11, BCL2L13, BCL2L2, BCORL1, BEND4, BET1L, BMP1, BMPR1A, BNC2, BOD1, BRD3, BROX, BTBD7, BTN2A1, C19orf12, C6orf120,
CA12, CAB39, CALM1, CAMK2G, CAMLG, CAMSAP1, CAP1, CARM1, CASP3, CASP9, CAV1, CAVIN1, CBL, CCDC120, CCDC25, CCDC50, CCN1, CCNB1IP1, CCNF, CCNY, CD164, CD68, CDC25B, CDCA4, CDCA5,
CDK2AP2, CDKN2A, CDS2, CDV3, CELF1, CELSR2, CENPO, CEP250, CEP350, CERS6, CERT1, CFAP184, CFAP418, CHAF1A, CHEK1, CHIC1, CHKA, CHMP1A, CHMP3, CHRD, CIAPIN1, CLIP4, CLSTN3, CNR1, COL13A1,
COPS2, COTL1, CPA4, CPD, CPEB3, CPSF4, CSDE1, CSK, CSNK1A1, CTBP1, CTDSP2, CTIF, CTSB, CYB5D1, CYFIP2, CYLD, CYTH2, DAPK1, DBNL, DCBLD2, DCP2, DCTD, DDI2, DDX11, DDX3X,
DDX55, DEF8, DENND10, DHX33, DICER1, DIRAS1, DKC1, DLG3, DNAJA1, DNAJA2, DNAJC16, DUS4L-BCAP29, DUSP3, DYRK1A, DYRK2, EAF1, EEIG1, EFNA1, EHD1, EHD2, EIF2AK2, EIF4EBP2, EIF4G1, ELAVL2, ELN,
EMC10, EMP1, ENO2, ENTPD6, EPB41L1, EPHA5, ESPL1, ESYT1, ETS1, EXOSC2, EXTL3, F11R, FA2H, FAAH, FAM174C, FAM216A, FAM32A, FAM3A, FANCI, FARP1, FBXL19, FBXO21, FBXO28, FBXW7, FCRLA,
FGFR1, FHL1, FKBP1A, FKBP4, FLNA, FLVCR1, FMR1, FOSB, FOSL2, FOXP1, FRAT2, FRRS1, FURIN, FUS, FXYD3, FYN, G3BP1, GALNT10, GALNT2, GAS7, GATAD1, GFPT2, GIGYF1, GIT1, GLCCI1,
GMEB2, GNAQ, GNAS, GNB1, GNG12, GPATCH2L, GPRC5B, GRIA3, GRK2, GSK3B, GYG2, H6PD, HECA, HEG1, HELZ, HHIP, HMGN1, HMGN4, HNRNPAB, HOXA5, HOXB13, HP1BP3, HPSE, HS2ST1, HSPA13,
HSPA4L, ICAM1, IFNGR2, IGDCC3, IGF2BP3, IGFBP4, IGHMBP2, IGSF9B, IL1R1, IL2RB, INTS14, IRAK1BP1, IRAK2, IRF9, IRGQ, IRS4, ISL1, ITGA1, ITGB1, ITGB3, JADE1, JADE2, JDP2, JPT2, KALRN,
KARS1, KAZN, KCNK5, KIAA1549L, KIDINS220, KIF13A, KIF18B, KIF1A, KIF1B, KIF21A, KIF21B, KIF3A, KLF3, KMT2C, KMT2E, KPNA1, KPNA4, KSR2, LARP1, LATS2, LBR, LEPROT, LETMD1, LGALSL, LIMA1,
LIMD1, LIN52, LONRF2, LPIN1, LRRC14, LRRC59, LSM11, LTBP1, LUC7L3, LY75, LYPLA2, LYRM7, MAD2L1, MAFG, MAFK, MAMLD1, MAP1B, MAP3K3, MAP3K9, MAP4, MAP9, MAPKAPK2, MAPRE1, MARCHF6, MAU2,
MAX, MBD1, MBTPS2, MCM4, MDM4, MED13L, MED24, MEF2D, MESD, MFGE8, MFN2, MGAT4A, MGAT5, MGRN1, MIB1, MIEF2, MIGA2, MIS12, MLXIP, MMS19, MORF4L2, MOXD1, MPV17, MRPL57, MRS2,
MTCL2, MTMR4, MTPN, MYC, MYCBP2, MYD88, MYO1B, MYO6, MYO9A, NACC2, NADK, NANOS1, NAP1L4, NCBP1, NCR3LG1, NDRG2, NEDD4, NEO1, NFASC, NFAT5, NFATC3, NHEJ1, NIPSNAP3A, NOP9, NOVA2,
NR2F2, NR3C1, NTRK2, NUCKS1, NUCLEOLIN, NUDCD3, NUFIP2, NUP133, ONECUT2, ORAI1, OSBPL6, OTUD4, P4HTM, PACS1, PACS2, PACSIN2, PAFAH1B1, PAIP2B, PAQR3, PATL1, PCDHA1, PCDHA10, PCDHA11, PCDHA12, PCDHA13,
PCDHA2, PCDHA3, PCDHA4, PCDHA5, PCDHA6, PCDHA7, PCDHA8, PCDHA9, PCDHAC1, PCDHAC2, PCGF2, PCMT1, PCSK7, PDCD6, PDCD6-AHRR, PDGFB, PDLIM5, PDPK1, PDXK, PDXP, PEBP1, PER2, PFKFB3, PHC2, PHF10,
PHYHIPL, PIK3C2A, PITPNB, PKD2, PKDCC, PKM, PLAGL2, PLCG1, PLD1, PLEKHA5, PLEKHB2, PLPBP, PLXND1, PODXL, POGK, POLE, POLR1D, POLR2J, POLR3H, PPME1, PPP1R26, PPP1R3B, PPP1R3D, PPP2R5E, PRC1,
PRCC, PRDM4, PRDX3, PREPL, PRKAA2, PRKAG2, PRPF38B, PRR14L, PSD3, PSMD11, PSME4, PTCH1, PTPN1, PTPN21, PTPRN, PTPRU, PURB, PWWP2B, PWWP3A, PYCR1, QKI, QSOX2, RAB10, RAB1B, RAB28,
RAB35, RAB3B, RAB40C, RAB4A, RALGAPA2, RAN, RANBP10, RAP1GAP2, RAPGEF1, RAPGEF2, RB1, RB1CC1, RBM12, RBM12B, RBM23, RBM24, RCC1, RCCD1, REEP3, REG1B, RETREG2, REV3L, RFLNB, RFWD3, RGMB,
RHOA, RHOBTB3, RHPN1, RIMS2, RNF40, RNMT, RORB, RRM2, RUNX1T1, S100A16, SAFB, SAMD4A, SBK1, SCAMP2, SCYL2, SDC3, SEC14L1, SEC22C, SEC24C, SEC61A1, SECISBP2L, SEMA5A, SEPTIN11, SEPTIN3, SEPTIN5,
SERP1, SESN1, SESN3, SF3A1, SGPL1, SGTA, SH3BP4, SHANK3, SHC2, SHISA5, SIKE1, SKIDA1, SLC18B1, SLC1A3, SLC25A36, SLC27A1, SLC30A7, SLC39A1, SLC39A10, SLC48A1, SLC5A3, SLC61A1, SLC66A1, SLC71A2, SMAD2,
SMAD9, SOD2, SOWAHC, SOX13, SOX6, SPOCK1, SREBF2, SRGAP2, SRPRA, SSH1, SSH2, SSR1, SSRP1, ST6GAL1, STEAP1, STRADA, STRIP1, STRN, STX3, STX4, SUCLG1, SUPT16H, SUPT7L, SYNPO, SYPL1,
SYT7, TACC1, TAGLN, TAOK1, TBC1D16, TBC1D9B, TBX18, TCF4, TENT4A, TENT4B, TERF1, TET3, TGFBI, TGFBRAP1, TGIF2, THRAP3, TIMP2, TIMP3, TLCD3A, TLL1, TMED8, TMEM109, TMEM170A, TMEM43, TMUB2,
TNFRSF12A, TNKS2, TNRC6B, TOMM34, TOMM6, TPPP, TRAPPC10, TRIB2, TRIM35, TRIM44, TRIO, TSKU, TSPAN17, TSPYL4, TTN, TUBB3, TXLNA, TXLNG, TXNDC17, TXNIP, TXNRD1, UBA5, UBE2N, UBIAD1, UBQLN1,
UBXN1, UBXN2B, UBXN7, UFM1, UHMK1, UNC119B, UNKL, USP54, VANGL2, VCF1, VPS26A, VPS26B, VPS41, VPS4A, VPS4B, VSIG10, VSTM2A, WASF3, WDFY3, WDR19, WDR33, WDR37, WDR43, WDR6, YTHDF3,
YWHAG, YWHAZ, YY1, Z83844.2, ZBTB47, ZBTB5, ZCCHC24, ZDBF2, ZDHHC3, ZDHHC8, ZFHX4, ZFP41, ZFYVE26, ZFYVE27, ZMIZ1, ZMPSTE24, ZMYM3, ZNF280D, ZNF365, ZNF395, ZNF562, ZNF623, ZNF639, ZNF704, ZNF746,
ZNF770, ZNF862, ZRANB1, ZSWIM8

microRNA: hsa-miR-4436a
